# KLF2 (KLF transcription factor 2)

Organism: Homo sapiens
Source: ChEA3 tissue library, liver
Content: genes co-expressed with the factor in samples of this tissue

Co-expressed genes (300):
ELANE, AZU1, DEFA1B, LTF, MMP9, CEBPE, PRTN3, MMP25, PRRT4, MLNR, OSM, IGHV3-72, CTSG, DEFA3, CA1, C5AR1, PGLYRP1, RETN, DEFA1, MPO, SLC11A1, SPI1, OTUD1, EGR4, CH17-60O17.7,
OR2B11, DEFA4, IGHV3-54, MTCYBP22, GPR84, RP11-1166P10.8, SLC38A9, HK3, IGHJ3P, NCF1B, OSCAR, MMP8, NLRP3, DOK3, NCF1, FBXL14, LLNLF-173C4.2, GPR132, RAB44, BPI, IL1B, PRAM1, IGHG2, RP11-229P13.27, IGHV3-7,
FMNL1, WAS, IGHA2, C15orf40, RP11-192H23.4, IL1R2, F8A2, FCAR, LMTK1, IGHV3-71, NTNG2, CD83, IGLV3-6, IRS2, CFAP144P2, APOBR, GMIP, FOSB, CEACAM4, IGHV3OR16-9, CSF3R, LILRB2, IGHJ2P, RELT, LILRB3,
CEBPB, IGHV3-25, NFAM1, IGHJ1, ITGAM, FUT7, IGHJ3, MXD1, CCL3L3, GPR15, TNK2, IGHV3-76, PLK3, FPR2, TNF, EGR1, RP1-85D24.3, IGHV3-35, CTB-14A14.1, MS4A3, IGHV3-23, MEFV, RASGRP4, MAP1S, IGLV8-61,
FOLR3, AC018755.18, ITGAX, IGHA1, IGLV7-43, AC010184.1, NCF1C, SERPINB10, FPR1, IGHV3OR16-16, IGHV3-47, TNFAIP3, HCK, IGHJ2, TLNRD1, SLC15A3, KLF4, SEMA6B, ARHGAP4, IGHV4-4, CCDC88B, RGL4, IGHV2OR16-5, PLEKHO2, JUN,
IGLV10-54, MIDN, RP1-229K20.5, IGHV3-19, RP11-398A8.2, TAMALIN, IGHD3-22, FAM157A, GPR27, HLA-DPA2, IGHV3-38, NR4A1, SH2B2, AP5B1, B3GNT8, ATP2A3, IGHV3-6, LRRC25, NCF4, IGHEP1, IGHV3-60, ZCCHC13, CEACAM8, CXCR1, RGS19,
IGKV7-3, IGHM, CSF2RB, IER5, ARRB2, SLC43A2, OR1I1, IGHJ4, IGHV1-45, CLEC4E, IGHV5-51, CEND1P1, HBD, ALOX5, AGAP2, CCRL2, TRIM77BP, FRAT1, AC005040.3, RIN3, NLRP12, C10orf55, EIF4A3P1, RP11-644F5.17, ACOD1,
CD177, ZC3H12A, PADI2, EHD1, CH17-224D4.2, RP11-326K13.2, IGHV3-75, CH17-212P11.4, RP11-361F19.1, ELL, SLC4A1APP2, STX11, ZNF877P, MARK2P14, TREM1, LL22NC03-88E1.18, IGKV2-38, ADGRG3, HSPA7, IL17RA, BAG3, RP5-1125M8.3, JAK3, PNPLA1, IGHV3-66,
IER2, IGHV3-52, CCL3L1, SEMA4A, RP5-892F13.2, RNASE2, FGD2, MTND1P18, DEDD2, TRPM2, IGHV3-41, IGKV1-22, LINGO3, CYTH4, PLAUR, ZYX, IGHJ5, MYO1F, IGHVII-22-1, PEAK3, PRSS57, RP11-815I9.3, IGHV3-15, MOB3A, FGR,
NCF2, VSIR, RP11-65B23.3, GRK6, DYNLT4, FCN1, IGHV3-74, SHKBP1, CFP, IGLJ3, RP11-74D3.2, IGHV3-62, RP11-476J6.1, CAMP, AC103563.5, RP5-1136G13.1, ASTL, IL10, ATG2A, RP11-12A2.1, TNFRSF1B, CD163, OR6N1, CORO7, MEF2B,
MAFB, OLIG1, KRTAP17-1, BCL2A1, NRROS, OR4F6, CLEC5A, TRBV23OR9-2, FCGR3B, DEFT1P, AC008984.5, ABCA13, KLHL21, SF3A2, RP11-226F19.1, SIRPB1, IGLV3-27, PIK3R5, RP11-326A19.2, IGHV3OR16-13, ICAM3, TRBV5-3, VAV1, SIGLEC5, LCP2,
NFKBID, ADORA2A, CTD-2135J3.4, KNOP1P3, USP17L13, IGKV2-24, IGLV3-9, LSP1, CH17-128G5.1, JUNB, FCHO1, CH17-224D4.1, ADAM8, ARHGEF1, FRAT2, OR6K3, ZACNP1, SBNO2, THBD, PFKFB3, RASSF2, FBRSL1, ABTB1, IMMP1LP3, AC136616.2
